# rickets

Organism: Danio rerio
Source: Alliance of Genome Resources disease annotations
Evidence codes: IEA electronic annotation

A bone remodeling disease that has material basis in impaired mineralization or calcification of bones before epiphyseal closure due to deficiency or impaired metabolism of vitamin D, phosphorus or calcium which results in softening and deformity located in bone.

Associated genes (8):
- fam20ca (FAM20C golgi associated secretory pathway kinase a): implicated via orthology, IEA based on Fam20c (Mmu)
- alpi.1 (alkaline phosphatase, intestinal, tandem duplicate 1): implicated via orthology, IEA based on PHO8 (Sce)
- vdra (vitamin D receptor a): implicated via orthology, IEA based on VDR (Hsa), Vdr (Mmu)
- vdrb (vitamin D receptor b): implicated via orthology, IEA based on VDR (Hsa), Vdr (Mmu)
- cyp27b1 (cytochrome P450 family 27 subfamily B member 1): implicated via orthology, IEA based on CYP27B1 (Hsa), Cyp27b1 (Mmu)
- alpi.2 (alkaline phosphatase, intestinal, tandem duplicate 2): implicated via orthology, IEA based on PHO8 (Sce)
- alp3 (alkaline phosphatase 3): implicated via orthology, IEA based on PHO8 (Sce)
- fam20cb (FAM20C golgi associated secretory pathway kinase b): implicated via orthology, IEA based on Fam20c (Mmu)

Further genes annotated to more specific terms (13):
- fgf2 (fibroblast growth factor 2)
- cxcl8a (C-X-C motif chemokine ligand 8a)
- clcn5b (Cl-/H+ antiporter 5b)
- slc34a1a (solute carrier family 34 member 1a)
- cyp3a65 (cytochrome P450, family 3, subfamily A, polypeptide 65)
- clcn5a (Cl-/H+ antiporter 5a)
- pth1b (parathyroid hormone 1b)
- slc34a1b (solute carrier family 34 member 1b)
- cyp2r1 (cytochrome P450 family 2 subfamily R member 1)
- pth1a (parathyroid hormone 1a)
- cyp3c1 (cytochrome P450, family 3, subfamily c, polypeptide 1)
- phex (phosphate regulating endopeptidase homolog, X-linked)
- fgf23 (fibroblast growth factor 23)

Identifier: DOID:10609
Synonyms: active rickets; rachitis; vitamin D hydroxylation-deficient rickets
Parent terms: is a bone remodeling disease; is a calcium metabolism disease; is a Metabolic Bone Diseases; is a Vitamin D Deficiency
Child terms with annotated genes: vitamin D-dependent rickets (7); osteomalacia (3); renal osteodystrophy (2); Hypophosphatemic Rickets (9)
